microRNA set: GMP salvage (GO:0032263)
Species: Homo sapiens
Database: miEAA, GO Annotations indirect mature

microRNAs (52):
hsa-miR-548am-5p hsa-miR-301a-3p hsa-miR-577 hsa-miR-548a-5p hsa-miR-301b-3p hsa-miR-4282 hsa-miR-34a-5p hsa-miR-548i hsa-miR-548w hsa-miR-10a-5p hsa-miR-548au-5p hsa-miR-30c-5p hsa-miR-548av-5p hsa-miR-548ad-5p hsa-miR-548d-5p hsa-miR-193b-3p hsa-miR-548aq-5p hsa-miR-548b-5p hsa-miR-548ar-5p hsa-miR-548ak hsa-miR-454-3p hsa-miR-19b-3p hsa-miR-4671-3p hsa-miR-548bb-5p hsa-miR-548l
hsa-miR-19a-3p hsa-miR-651-5p hsa-miR-4744 hsa-miR-548ae-5p hsa-miR-4509 hsa-miR-548o-5p hsa-miR-548j-5p hsa-miR-130b-3p hsa-miR-107 hsa-miR-576-5p hsa-miR-548ab hsa-miR-103a-3p hsa-miR-16-5p hsa-miR-548ay-5p hsa-miR-548h-5p hsa-miR-4263 hsa-miR-3666 hsa-miR-4295 hsa-miR-548k hsa-miR-130a-3p hsa-miR-4799-5p hsa-miR-548as-5p hsa-miR-548ap-5p hsa-miR-8054 hsa-miR-548c-5p
hsa-miR-548y hsa-miR-559
